# NFIA

Organism: Homo sapiens
Source: miEAA, TransmiR Transcription factors precursor

microRNAs (1):
- hsa-mir-223
